Organism: Mus musculus
Source: TFLink, small- and large-scale evidence

Targets (3):
- Mfn2 (mitofusin 2)
- Esrra (estrogen related receptor, alpha)
- Foxa2 (forkhead box A2)

Transcription factor: Ppargc1b (peroxisome proliferative activated receptor, gamma, coactivator 1 beta)
